# secondary active sulfate transmembrane transporter activity

Organism: Homo sapiens
Source: Harmonizome dataset GO Molecular Function Annotations
Set type: molecular function
Association: gene-molecular function associations from curated gene annotations
Measurement: association by literature curation

Catalysis of the secondary active transfer of sulfate from one side of the membrane to the other. Secondary active transport is catalysis of the transfer of a solute from one side of a membrane to the other, up its concentration gradient. The transporter binds the solute and undergoes a series of conformational changes. Transport works equally well in either direction and is driven by a chemiosmotic source of energy. Chemiosmotic sources of energy include uniport, symport or antiport. (Gene Ontology, GO_0008271)

Genes (13):
- SLC13A1 (solute carrier family 13 member 1)
- SLC13A4 (solute carrier family 13 member 4)
- SLC26A1 (solute carrier family 26 member 1)
- SLC26A10P (solute carrier family 26 member 10, pseudogene)
- SLC26A11 (solute carrier family 26 member 11)
- SLC26A2 (solute carrier family 26 member 2)
- SLC26A3 (solute carrier family 26 member 3)
- SLC26A4 (solute carrier family 26 member 4)
- SLC26A5 (solute carrier family 26 member 5)
- SLC26A6 (solute carrier family 26 member 6)
- SLC26A7 (solute carrier family 26 member 7)
- SLC26A8 (solute carrier family 26 member 8)
- SLC26A9 (solute carrier family 26 member 9)

Link: http://amigo.geneontology.org/amigo/term/GO:0008271
